# animal organ senescence

Organism: Danio rerio
Source: FishEnrichr library Phenotype GeneRIF Predicted zscore
Set type: genes predicted for the term from their co-expression with genes already linked to it

Genes (67):
- agt (angiotensinogen)
- ak2 (adenylate kinase 2)
- aldh8a1 (aldehyde dehydrogenase 8 family, member A1)
- anxa4 (annexin A4)
- apoc1 (apolipoprotein C1)
- ascl1a (achaete-scute family bHLH transcription factor 1a)
- cat (catalase)
- cct2 (chaperonin containing TCP1, subunit 2 (beta))
- cdkn1ca (cyclin dependent kinase inhibitor 1Ca)
- cdo1 (cysteine dioxygenase, type I)
- cldn15lb (claudin 15-like b)
- dhrs9 (dehydrogenase/reductase 9)
- dio1 (iodothyronine deiodinase 1)
- dio2 (iodothyronine deiodinase 2)
- dla (deltaA)
- dlc (deltaC)
- dpy30 (dpy-30 histone methyltransferase complex regulatory subunit)
- eepd1 (endonuclease/exonuclease/phosphatase family domain containing 1)
- eif1axb (eukaryotic translation initiation factor 1A X-linked b)
- enc3 (ectodermal-neural cortex 3)
- f10 (coagulation factor X)
- fabp1b.1 (fatty acid binding protein 1b, tandem duplicate 1)
- fabp2 (fatty acid binding protein 2, intestinal)
- foxa2 (forkhead box A2)
- gamt (guanidinoacetate N-methyltransferase)
- gar1 (GAR1 ribonucleoprotein)
- gata2a (GATA binding protein 2a)
- gpx4a (glutathione peroxidase 4a)
- gpx4b (glutathione peroxidase 4b)
- hoxb8a (homeobox B8a)
- hoxd4a (homeobox D4a)
- hsd17b4 (hydroxysteroid 17-beta dehydrogenase 4)
- iars1 (isoleucyl-tRNA synthetase 1)
- id3 (inhibitor of DNA binding 3)
- igf1 (insulin like growth factor 1)
- leg1.1 (liver-enriched gene 1, tandem duplicate 1)
- leg1.2 (liver-enriched gene 1, tandem duplicate 2)
- met (MET proto-oncogene, receptor tyrosine kinase)
- naca (nascent polypeptide associated complex subunit alpha)
- nme2b.1 (NME/NM23 nucleoside diphosphate kinase 2b, tandem duplicate 1)
- phox2bb (paired like homeobox 2Bb)
- pi4k2b (phosphatidylinositol 4-kinase type 2 beta)
- pllp (plasmolipin)
- pmm2 (phosphomannomutase 2)
- polr1c (RNA polymerase I and III subunit C)
- psmd10 (proteasome 26S subunit, non-ATPase 10)
- ptger4a (prostaglandin E receptor 4 (subtype EP4) a)
- rbp4 (retinol binding protein 4, plasma)
- rdh1 (retinol dehydrogenase 1)
- rpl22 (ribosomal protein L22)
- rpl22l1 (ribosomal protein L22-like 1)
- rpl3 (ribosomal protein L3)
- rpl36 (ribosomal protein L36)
- rpl5a (ribosomal protein L5a)
- rps19 (ribosomal protein S19)
- rtn4a (reticulon 4a)
- sdc2 (syndecan 2)
- selenoh (selenoprotein H)
- shbg (sex hormone-binding globulin)
- slc2a2 (solute carrier family 2 member 2)
- slco1d1 (solute carrier organic anion transporter family, member 1D1)
- sod1 (superoxide dismutase 1, soluble)
- st3gal7 (ST3 beta-galactoside alpha-2,3-sialyltransferase 7)
- tm4sf5 (transmembrane 4 L six family member 5)
- tmsb4x (thymosin beta 4 X-linked)
- ttpa (tocopherol (alpha) transfer protein)
- vtg1 (vitellogenin 1)
